# developmental and epileptic encephalopathy 55

Organism: Xenopus tropicalis
Source: Alliance of Genome Resources disease annotations
Evidence codes: IEA electronic annotation

A developmental and epileptic encephalopathy characterized by onset in the first weeks or months of life of refractory seizures, profoundly impaired intellectual development, absent speech, spastic quadriplegia, and dyskinetic movements that has material basis in homozygous or compound heterozygous mutation in the PIGP gene on chromosome 21q22.

Associated genes (1):
- pigp (phosphatidylinositol glycan anchor biosynthesis class P): implicated via orthology, IEA based on PIGP (Hsa)

Identifier: DOID:0080283
Synonyms: DEE55; early infantile epileptic encephalopathy 55; EIEE55; glycosylphosphatidylinositol biosynthesis defect 14; GPIBD14; PIGP-related condition
Parent terms: is a early infantile epileptic encephalopathy; is a autosomal recessive disease; is a developmental and epileptic encephalopathy; is a Glycosylphosphatidylinositol Deficiency
